Curated Gene Ontology annotations of one organism
Evidence codes: EXP inferred from experiment; IDA direct assay; ISS sequence or structural similarity

exogenous protein binding (molecular function, GO:0140272)
- P09866 (Genome polyprotein): enables, IDA (has input UniProtKB:Q8N7H5) PMID:30550790; enables, IDA (has input UniProtKB:Q6P1J9) PMID:30550790; enables, IDA (has input UniProtKB:Q8WVC0) PMID:30550790

extracellular region (cellular component, GO:0005576)
- P09866: located in, ISS

host cell cytoplasm (cellular component, GO:0030430)
- P09866: located in, ISS

host cell endoplasmic reticulum membrane (cellular component, GO:0044167)
- P09866: located in, ISS

host cell mitochondrion (cellular component, GO:0033650)
- P09866: located in, ISS

host cell nucleus (cellular component, GO:0042025)
- P09866: located in, EXP PMID:30550790; located in, ISS

virion membrane (cellular component, GO:0055036)
- P09866: located in, ISS

symbiont-mediated activation of host autophagy (biological process, GO:0039520)
- P09866: involved in, ISS

symbiont-mediated suppression of host transcription (biological process, GO:0039653)
- P09866: involved in, IDA in interaction with taxon 9606 PMID:30550790

Organism: Dengue virus 4 Dominica/814669/1981
